BL3624 (DTX3L)
Homo sapiens, Harmonizome dataset NURSA Protein Complexes

Set type: protein complex
Association: protein-protein complex associations by identification of protein in complex recovered using IP-MS
Measurement: protein complex by immuno-precipitation followed by mass spectrometry

Genes (63):
- ACTB (actin beta)
- AHNAK (AHNAK nucleoprotein)
- ANXA5 (annexin A5)
- AP1B1 (adaptor related protein complex 1 subunit beta 1)
- AP1G1 (adaptor related protein complex 1 subunit gamma 1)
- AP1M1 (adaptor related protein complex 1 subunit mu 1)
- C1QBP (complement C1q binding protein)
- C4A (complement C4A (Chido/Rodgers blood group))
- CBR1 (carbonyl reductase 1)
- CCAR2 (cell cycle and apoptosis regulator 2)
- CCDC91 (coiled-coil domain containing 91)
- CHMP2B (charged multivesicular body protein 2B)
- CORO1C (coronin 1C)
- CUX1 (cut like homeobox 1)
- DARS1 (aspartyl-tRNA synthetase 1)
- DCD (dermcidin)
- DDB1 (damage specific DNA binding protein 1)
- DDX39A (DExD-box helicase 39A)
- DTX3L (deltex E3 ubiquitin ligase 3L)
- EEF1A1 (eukaryotic translation elongation factor 1 alpha 1)
- EEF1G (eukaryotic translation elongation factor 1 gamma)
- EIF2S1 (eukaryotic translation initiation factor 2 subunit alpha)
- EPRS1 (glutamyl-prolyl-tRNA synthetase 1)
- FASN (fatty acid synthase)
- FLNA (filamin A)
- HSP90AA1 (heat shock protein 90 alpha family class A member 1)
- HSP90AB1 (heat shock protein 90 alpha family class B member 1)
- HSPA1A (heat shock protein family A (Hsp70) member 1A)
- HSPA5 (heat shock protein family A (Hsp70) member 5)
- HSPA8 (heat shock protein family A (Hsp70) member 8)
- HSPB1 (heat shock protein family B (small) member 1)
- IARS1 (isoleucyl-tRNA synthetase 1)
- KARS1 (lysyl-tRNA synthetase 1)
- KDM3A (lysine demethylase 3A)
- LARS1 (leucyl-tRNA synthetase 1)
- LMNA (lamin A/C)
- MARS1 (methionyl-tRNA synthetase 1)
- MKI67 (marker of proliferation Ki-67)
- MT1E (metallothionein 1E)
- NADSYN1 (NAD synthetase 1)
- NOLC1 (nucleolar and coiled-body phosphoprotein 1)
- NPM1 (nucleophosmin 1)
- NRG1 (neuregulin 1)
- NUCLEOLIN (nucleolin multifunctional protein)
- PARP1 (poly(ADP-ribose) polymerase 1)
- PARP9 (poly(ADP-ribose) polymerase family member 9)
- PDIA3 (protein disulfide isomerase family A member 3)
- PM20D2 (peptidase M20 domain containing 2)
- POLE (DNA polymerase epsilon, catalytic subunit)
- RAD50 (RAD50 double strand break repair protein)
- RBBP4 (RB binding protein 4, chromatin remodeling factor)
- RPS3 (ribosomal protein S3)
- SF3A1 (splicing factor 3a subunit 1)
- SF3A3 (splicing factor 3a subunit 3)
- SHROOM3 (shroom family member 3)
- SYNCRIP (synaptotagmin binding cytoplasmic RNA interacting protein)
- TCOF1 (treacle ribosome biogenesis factor 1)
- TOP2A (DNA topoisomerase II alpha)
- TUBA1C (tubulin alpha 1c)
- TUBB (tubulin beta class I)
- UBQLN1 (ubiquilin 1)
- UBR2 (ubiquitin protein ligase E3 component n-recognin 2)
- YBX1 (Y-box binding protein 1)
